Compound: trifluralin
Species: Homo sapiens
Database: DSigDB
Evidence: text mining of abstracts

Genes named with it (4):
- CD4 (CD4 molecule): PMID 20146627, 22441248, 20306555, 23056931, 23074812, 21719487
- CYREN (cell cycle regulator of NHEJ): PMID 24625540, 24252394, 20930867, 23638783, 24085378, 22272527
- INS (insulin): PMID 20113524, 21435138, 23119181, 24424076, 23289822, 19766219
- PALLD (palladin, cytoskeletal associated protein): PMID 23541358, 21504813, 21704758, 24370859, 24370860
